Phenotype: adult specialized Malpighian tubule cell
Species: Drosophila melanogaster
Database: FlyBase phenotype annotations (phenotypic class, or the anatomical structure affected)
Description: Specialized cell of the adult Malpighian tubules.
Identifier: FBbt:00005733
Synonyms: adult specialised Malpighian tubule cell
Parent terms: is a specialized Malpighian tubule cell; part of adult Malpighian tubule
Child terms with annotated genes: adult Malpighian tubule Type II cell (3)

Genes whose perturbation gives this phenotype (1):
- BicC (Bicaudal C): BicC<5> PMID:28406902

Further genes annotated to more specific terms (3):
byn hbs sna
